Organism: Homo sapiens
Source: ChEA3 tissue library, other lower GI
Content: genes co-expressed with the factor in samples of this tissue

Co-expressed genes (300):
RIC1, ATP5F1AP10, USP31, RP5-1021I20.4, ANKRD20A19P, STXBP4, ARHGAP42, FAM149B1, ZNF256, EIF2AK3, STK31, GPATCH2L, LL22NC03-80A10.6, PTEN, CECR7, PAXBP1, CREB1, WDR89, ITFG1, TAOK1, EPB41L5, RASGRP1, ZNF140, HDX, CCSAP,
MFAP3, STX6, ZNF28, ZNF322, PEX1, CSNK1A1, PFN1P2, FBXW11, BEND3, SNX18P3, MCM9, MOB1A, WDR7, RP11-1023L17.1, AKR1B15, ZNF75D, B4GALT6, AP5M1, IFT70A, SPTLC1, ANKRD18EP, TTBK2, BMS1P22, SHLD2, ANKEF1,
TMF1, RMDN2, SMURF2, ARIH1, ATP10D, ZNF41, SLC25A24, TAF1, API5, RBM12B, MIER3, XX-CR54.1, SMG1P2, ARK2N, ANKRD6, WRN, LHX4, PTPN20, RPRD1A, NPAP1, ADCY10P1, DONSON, PGGT1B, EXOC6B, ZNF17,
MTERF1, TESPA1, ZNF845, RP11-568K15.1, HYCC2, RAB40A, ZNF211, PUS7L, STXBP5, OBI1, TPH2, DYNAP, RAB11FIP2, UHRF2, ERCC8, CTD-2331H12.8, AP000705.8, PARP8, ZNF805, FAM220A, ZMYM4, OPA1, CAPS2, CH17-64J14.4, NFAT5,
RGPD2, RNF14, TAF5L, ZNF808, GGNBP1, IGFL4, ZNF137P, ZFP3, ZNF736, ALG1L2, TMEM65, TENT2, RP11-453N18.1, UBE3A, ZKSCAN2, GOLM2, ATF2, KLRA1P, ZNF254, ZNF780A, ZNF12, CH17-472G23.4, RP11-266K4.1, MOSMO, PLEKHA8,
GRPEL2, INTS4P1, GALNT7, ZNF23, TUBGCP3, ARHGAP11B, ZDHHC20, PLGLB1, MIA3, RP11-815J4.6, PDE6C, ZNF417, RP11-504P24.3, RP11-484L7.1, LRIG2, ZNF462, ZRANB1, NIN, TASOR2, HDHD2, ZNF782, ROCK1, ZNF441, ALG10B, LECT2,
ZNF410, CCNYL1, HEATR5A, NOL10, ATP6V1C1, EHBP1, TMX2P1, ORC3, ZNF761, PPP6R3, SYT16, CPN2, LATS1, C3orf38, CTD-2083E4.5, EPC2, HTRA4, FBXO25, IGSF5, CLOCK, SLC30A4, HSPA8P15, CHM, WASHC5, CHUK,
RFX7, MTAP, ZNF180, RNF2, SLC35A5, RP11-271K11.5, SMG1P6, GPR137B, ZNF81, NHLRC2, CRYZP1, RMP64, ZFP90, KANSL1L, ZNF699, LRRC37A17P, RPS6KB1, SNX18P12, ZNF484, DLG1, SUCLA2, B4GALNT2, NAB1, ATE1, RASA1,
MAP3K1, TAC4, ZNF286A, SOS1, AC024560.3, CEP170, ZNF564, RALGAPB, ATXN7, C2orf69, NANP, LDHAL6FP, NCBP1, AC000367.1, ZNF649, HERC5, CC2D2B, ZNF614, SEC22B, RP1-130L23.1, FAM184A, MED13, ACBD3, CBR4, AC011043.1,
TPTE2P2, ADO, DDHD1, PXYLP1, AGGF1, ASB4, BCLAF3, SOS2, ATOSA, PHF20L1, RAP2C, VPS54, CDC42BPA, ZNF780B, ZNF45, HCFC2, TSC22D2, CCDC6, C21orf91, TRAPPC11, TEX35, SLC30A5, DGKG, STRN, LRRC37A16P,
RSPRY1, DPY19L4, CARINH, ZFYVE9, SMAD1, ZBTB44, KLHL7, MAP4K5, DHX57, EHHADH, CEP120, GABPA, LTN1, SNRK, HAUS6, ZNF571, ALG10, ZNF416, YTHDC2, TMEM260, CDH12P2, DIS3, UBXN2B, NUDT13, FAN1,
MLLT10, GOLGA2P11, PTPN21, TBCE, ERCC6, PRDM10, SEPTIN2, MMADHC, UBR1, ZNF518A, KRT17P7, PIAS2, MON2, ACSM2A, GNRHR, RNF103, DNAJB14, TPRXL, PLA2R1, MAP3K7, MKLN1, GTF2IP14, FHIP2A, FBXL4, ZNF638

Transcription factor: ZSCAN20 (zinc finger and SCAN domain containing 20)
